Organism: Homo sapiens
Source: ChEA3, ARCHS4 co-expression library
Content: the 300 genes whose expression follows the factor's most closely across public RNA-seq samples

Co-expressed genes (300):
TRIM71, IGF2BP1, SEMA6A, CECR2, LIN28B, ACVR2B, ZFP42, LIN28A, ABHD12B, SALL2, QSER1, SMARCC1, CRIPTO, PHC1, TERF1, L1TD1, SALL4, IGF2BP3, NANOG, NR6A1, HELLS, SINHCAF, SLC16A1, C13orf42, MSH2,
USP44, PRDM14, PAICS, WDHD1, ZNF532, HDAC2, DNMT3B, HHLA1, NASP, DPPA4, FNBP1L, AASS, CBX5, ZIC3, HNRNPA1, MYH10, LRRN1, ENAH, KDM5B, SLC7A3, VRTN, RBPMS2, APELA, HMGB3, SEPHS1,
ADGRL2, NLGN4X, CXADR, KLHL23, NREP, ZIC2, AK4, IDH1, PSIP1, BPTF, ANKRD18CP, ZNF608, BCAT1, MSH6, N4BP2, JARID2, LDHB, CD24, POU2F1, WNK3, USP28, FZD7, VASH2, ZNF729, ZNF738,
FRAS1, IL17RD, IPO5, ZIC5, BEND3, PHF6, POLR3G, FZD3, NLN, PODXL, CDH2, HIC2, MDN1, CCNG1, ANOS1, CACHD1, BUB1, CSE1L, CLDN6, CNMD, GULP1, ADD2, ZNF770, XRCC5, CYP2S1,
PTPRG, FGF4, BRWD3, MVP, LARS1, G3BP1, ZSCAN10, LRRK1, ARID3B, CHD7, FUBP1, GPC4, TRIM24, ANXA11, NANOGP8, NPM1, ELOVL6, SRP9, TICRR, ADH5, MTF2, HACD3, USP9X, GLDC, CKAP5,
BUB1B, STAT6, RCOR2, FBN3, LRP6, BNIP3P17, LRP10, GINS1, TUBB, SET, GREB1L, PRPF40A, TMSB15A, SSB, TCERG1, SALL1, RCN2, JADE1, DNA2, PLP2, KNOP1, ATP11C, ARHGAP42, G2E3, CHEK1,
CBX1, HMMR, HMGCR, ZNF93, PTPN13, ZNF649, SMARCAD1, CDC25A, KDM1A, SMC3, POU5F1, RAB5C, ZNF423, DCP2, DNMT3A, RIF1, GJC1, BMPR1A, ADAMTS19, PPAT, MRPL42, CBX2, SUMO2, PLEKHA8, ZNF732,
NLRP2, TLE5, SNRPN, CAST, HLA-A, PHC1P1, ABI2, NAE1, PRTG, FDFT1, SUPT16H, FIGN, SDF4, AGO1, ATAD5, NSD1, KIF15, ZNF286A, TIA1, LOC102724560, SERBP1, ZNF589, CENPE, MORF4L1, CCNB1IP1,
MTA3, DPP7, MAD2L1, XPO1, IGF2BP2, SKA3, CCNJ, ZNF678, HAUS6, OGFR, WWC2, ZNF281, NIPSNAP1, TTK, BTF3L4, TEAD2, TGOLN2, NLRP7, NINL, EHBP1L1, CDC7, ZNF462, TMEM97, MSANTD3-TMEFF1, PIK3C2A,
GNB2, RAB1B, ZNF121, YWHAE, TNFRSF1A, NONO, GLI2, ORC1, FOSL2, GRINA, EFHD2, MRS2, MPDZ, TMBIM1, RAN, MTRNR2L12, CSRP2, TAGLN2, ZFHX4, ROBO1, TCF7L1, TSPO, DLGAP5, STMN1, ZNF254,
HNRNPC, MGAT1, CPSF3, SETD5, MBD2, PPP1R9B, MIS18A, UGP2, FKBP3, TRIM25, DNMT3L, PHIP, LAPTM4B, ZMYM4, LGR4, MTRNR2L10, ALMS1, NCAPG, ACADVL, U2SURP, TAP1, ZBTB39, KIAA1958, ZNF676, SQOR,
CHML, SLC39A10, CYBA, TUBB2B, ZBTB7B, FAT3, CENPF, SOX11, MAGED4B, MYEF2, SUN2, RPS6KA4, CCDC138, DBNL, ZNF260, CTPS2, PLEKHG4B, TLN1, KIF20B, CHPF2, RAD51AP1, AFDN, CCNA2, VANGL2, B2M

Transcription factor: TET1 (tet methylcytosine dioxygenase 1)
